Organism: Aspergillus nidulans FGSC A4
Source: Gene Ontology annotations
Aspect: molecular function
Evidence codes: IEA electronic annotation

Genes annotated directly (2):
- ANIA_05192 (long-chain fatty acid transporter fatA): enables, IEA
- ANIA_08280: enables, IEA

GO term: very long-chain fatty acid-CoA ligase activity
Catalysis of the reaction: a very long-chain fatty acid + ATP + CoA = a very long-chain fatty acyl-CoA + AMP + diphosphate. A very long-chain fatty acid has an aliphatic tail containing more than 22 carbons.
Identifier: GO:0031957
Synonyms: very-long-chain fatty acid-CoA ligase activity; very-long-chain-fatty-acid-CoA ligase activity
Parent terms: is a fatty acid-CoA ligase activity
